microRNA set: Tmed9
Species: Mus musculus
Database: miEAA, NPInter mature

microRNAs (16):
- mmu-miR-125a-3p
- mmu-miR-125b-2-3p
- mmu-miR-141-3p
- mmu-miR-1938
- mmu-miR-1956
- mmu-miR-1982-3p
- mmu-miR-200a-3p
- mmu-miR-217-5p
- mmu-miR-28a-3p
- mmu-miR-351-5p
- mmu-miR-665-3p
- mmu-miR-670-3p
- mmu-miR-674-3p
- mmu-miR-705
- mmu-miR-802-5p
- mmu-miR-883b-3p
